# occupational dermatitis

Organism: Homo sapiens
Source: Alliance of Genome Resources disease annotations
Evidence codes: IAGP association of genotype and phenotype

A recurrent contact dermatitis caused by substances found in the work place.

Associated genes (2):
- NAT1 (N-acetyltransferase 1): implicated, IAGP PMID:19834256
- NAT2 (N-acetyltransferase 2): implicated, IAGP PMID:19834256

Identifier: DOID:4404
Synonyms: industrial dermatoses; industrial dermatosis; occupational allergic contact dermatitis; occupational eczema
Parent terms: is a contact dermatitis; is a Occupational Diseases
